Organism: Homo sapiens
Source: Gene Ontology annotations
Aspect: biological process
Evidence codes: IEA electronic annotation; ISS sequence or structural similarity

Genes annotated directly (2):
- NOTCH1 (notch receptor 1): involved in, ISS; IEA
- VEGFA (vascular endothelial growth factor A): involved in, ISS

GO term: coronary vein morphogenesis
The process in which the anatomical structures of veins of the heart are generated and organized.
Identifier: GO:0003169
Parent terms: is a venous blood vessel morphogenesis; is a coronary vasculature morphogenesis
